Phenotype: Abnormal P wave
Species: Homo sapiens
Database: Human Phenotype Ontology gene annotations
Description: Any anomaly of the P wave of the EKG, which results from atrial depolarization. The P wave occurs when the sinoatrial node creates an action potential that depolarizes the atria.
Identifier: HP:0031595
Parent terms: is a Abnormal EKG
Child terms with annotated genes: Absent P wave (3); Prolonged P wave (2)

Genes with this phenotype in their diseases (3):
- NPPA (natriuretic peptide A): Isolated atrial standstill (ORPHA:1344, very frequent)
- TLL1 (tolloid like 1): Atrial septal defect, ostium primum type (ORPHA:99106, frequent)
- SCN5A (sodium voltage-gated channel alpha subunit 5): Isolated atrial standstill (ORPHA:1344, very frequent)

Further genes annotated to more specific terms (3):
- EMD (emerin)
- GJA5 (gap junction protein alpha 5)
- SCN3B (sodium voltage-gated channel beta subunit 3)
